# GO0001525 angiogenesis

Organism: Homo sapiens
Source: miEAA, miRWalk GO mature

microRNAs (195):
hsa-let-7a-5p, hsa-let-7b-5p, hsa-let-7c-5p, hsa-let-7d, hsa-let-7d-5p, hsa-let-7e-5p, hsa-let-7f-5p, hsa-miR-1-3p, hsa-miR-100-5p, hsa-miR-101-3p, hsa-miR-103a-3p, hsa-mir-106a, hsa-miR-106a-5p, hsa-mir-106b, hsa-miR-106b-3p, hsa-miR-106b-5p, hsa-miR-107, hsa-miR-10a-5p, hsa-miR-10b-5p, hsa-miR-1180-3p, hsa-miR-122-5p, hsa-miR-1224-5p, hsa-miR-1226-3p, hsa-miR-1226-5p, hsa-miR-1229-3p,
hsa-miR-124-3p, hsa-miR-125a-5p, hsa-miR-125b-5p, hsa-miR-126-3p, hsa-miR-1260b, hsa-miR-128-3p, hsa-miR-1296-5p, hsa-miR-130a-3p, hsa-miR-130b-3p, hsa-miR-130b-5p, hsa-miR-132-3p, hsa-miR-133a-3p, hsa-miR-133b, hsa-miR-134-5p, hsa-miR-138-5p, hsa-miR-140-5p, hsa-miR-141-3p, hsa-miR-142-3p, hsa-miR-143-3p, hsa-miR-144-3p, hsa-miR-145-5p, hsa-miR-146a-5p, hsa-miR-147a, hsa-miR-148a-3p, hsa-miR-148b-3p,
hsa-miR-149-5p, hsa-miR-150-5p, hsa-miR-151a-5p, hsa-miR-152-3p, hsa-miR-154-5p, hsa-miR-155-5p, hsa-miR-15a-5p, hsa-miR-15b-5p, hsa-miR-16-5p, hsa-miR-17-3p, hsa-miR-17-5p, hsa-miR-181a-5p, hsa-miR-181b-5p, hsa-miR-181c-5p, hsa-miR-182-5p, hsa-miR-183-5p, hsa-miR-185-5p, hsa-miR-186-5p, hsa-miR-18a-3p, hsa-miR-18a-5p, hsa-miR-192-5p, hsa-miR-193a-3p, hsa-miR-193b-3p, hsa-miR-195-5p, hsa-miR-196a-5p,
hsa-miR-197-3p, hsa-miR-199a-5p, hsa-miR-199b-5p, hsa-miR-19a-3p, hsa-miR-19b-1-5p, hsa-miR-19b-3p, hsa-miR-200a-3p, hsa-miR-200b-3p, hsa-miR-200c-3p, hsa-miR-204-5p, hsa-miR-205-5p, hsa-miR-20a-3p, hsa-miR-20a-5p, hsa-miR-20b-5p, hsa-miR-21-5p, hsa-miR-210-3p, hsa-miR-214-3p, hsa-miR-215-5p, hsa-miR-216a-5p, hsa-miR-217-5p, hsa-miR-218-5p, hsa-miR-22-3p, hsa-miR-221-3p, hsa-miR-222-3p, hsa-miR-223-3p,
hsa-miR-23a-3p, hsa-miR-23b-3p, hsa-miR-24-2-5p, hsa-miR-24-3p, hsa-miR-26a-5p, hsa-miR-26b-5p, hsa-miR-27b-3p, hsa-miR-296-3p, hsa-miR-29a-3p, hsa-miR-29b-3p, hsa-miR-29c-3p, hsa-miR-301a-3p, hsa-miR-302d-3p, hsa-miR-30a-3p, hsa-miR-30a-5p, hsa-miR-30b-5p, hsa-miR-30c-5p, hsa-mir-31, hsa-miR-31-3p, hsa-miR-31-5p, hsa-miR-32-5p, hsa-miR-320a-3p, hsa-miR-320b, hsa-miR-324-3p, hsa-miR-324-5p,
hsa-miR-330-3p, hsa-miR-331-3p, hsa-miR-335-5p, hsa-miR-338-3p, hsa-miR-339-3p, hsa-miR-33a-5p, hsa-miR-340-5p, hsa-miR-342-3p, hsa-miR-346, hsa-miR-34a-5p, hsa-miR-34b-3p, hsa-miR-34b-5p, hsa-miR-361-5p, hsa-miR-372-3p, hsa-miR-373-3p, hsa-miR-374a-5p, hsa-miR-374b-5p, hsa-miR-375-3p, hsa-miR-378a-3p, hsa-miR-383-5p, hsa-miR-409-3p, hsa-miR-421, hsa-miR-423-5p, hsa-miR-424-5p, hsa-miR-425-5p,
hsa-miR-429, hsa-miR-449a, hsa-miR-449b-5p, hsa-miR-451a, hsa-miR-455-3p, hsa-miR-484, hsa-miR-494-3p, hsa-miR-495-3p, hsa-miR-500a-5p, hsa-miR-503-5p, hsa-miR-504-5p, hsa-miR-505-3p, hsa-miR-519a-3p, hsa-miR-519c-3p, hsa-miR-519d-3p, hsa-miR-520g-3p, hsa-miR-520h, hsa-miR-524-5p, hsa-miR-590-3p, hsa-miR-598-3p, hsa-miR-615-3p, hsa-miR-629-3p, hsa-miR-652-3p, hsa-miR-663a, hsa-miR-671-5p,
hsa-miR-7-5p, hsa-miR-708-5p, hsa-miR-744-5p, hsa-miR-760, hsa-miR-769-3p, hsa-miR-877-3p, hsa-miR-877-5p, hsa-miR-9-5p, hsa-miR-92a-3p, hsa-miR-92b-3p, hsa-miR-92b-5p, hsa-miR-93-3p, hsa-miR-93-5p, hsa-miR-935, hsa-miR-940, hsa-miR-96-5p, hsa-miR-98-5p, hsa-miR-99a-5p, hsa-miR-99b-3p, hsa-miR-99b-5p
